Organism: Homo sapiens
Source: Harmonizome
gene-disease co-occurrence scores from text-mining biomedical abstracts

acidophil adenoma: SST, IGF1, POMC
glandular tularemia: STAB2, GOT1, GOT2, CRP
  A tularemia that results_in swelling of regional lymph glands. (Human Disease Ontology, DOID_0050382)
trachea carcinoma: PGRMC1, GRP
  A tracheal cancer that effects the airway that leads from the larynx to the bronchi. (Human Disease Ontology, DOID_4876)
nonphotosensitive trichothiodystrophy: MPLKIP, GTF2H4
  OMIM mapping confirmed by DO. [SN]. (Human Disease Ontology, DOID_0050528)
ovarian angiosarcoma: HBA1, HBA2, CD34, F8
extracutaneous mastocytoma: CD34
lateral cystocele: SPARC
subacute glomerulonephritis: ACTB, ACTG1, POMC, CD79A
neonatal candidiasis: AVPR2, LGALS3, ATP12A, ATP4A
  A candidiasis that involves fungal infection in neonates caused by Candida species. Low birthweight and age, prolonged intravascular catheterization and the use of antibiotic drugs are the principle predisposing conditions for systemic candidiasis in neonates. (Human Disease Ontology, DOID_9577)
protoplasmic astrocytoma: GFAP, CP, PTGS2
parovarian cyst: INHA
pelvic lipomatosis: HMGA2, HMGA1
prostate leiomyoma: AR, KLK3
purpura: HSPG2, CD79A
anal carcinoma in situ: FUS, RB1, CD4
inflammatory leiomyosarcoma: CALD1, MYOG, CD68
non-gestational ovarian choriocarcinoma: SRY
psat deficiency: PSAT1
  A serine deficiency that has_material_basis_in deficiency of phosphoserine aminotransferase and is characterized by low concentartions of serine and flycine in plasma and cerebrospinal fluid. (Human Disease Ontology, DOID_0050723)
pacinian tumor: B3GAT1, CD34
epidermal appendage tumor: CLEC2A, TP53
malignant leydig cell tumor: NES, AR, CALB2, POMC
malignant sertoli cell tumor: ENO2, SYP
brain meningioma: GFAP, MMP9
brain compression: WRNIP1, POLK, GJB6, AVP, FGF2, PLAT
congenital granular cell tumor: LYZ, ENO2
megakaryocytic tumor: SRGN, FGF2, CAT, FN1, TGFB1, SOD2
periodic limb movement disorder: FXYD1, LCK
  A sleep disorder that involves involuntary limb movement during sleep. (Human Disease Ontology, DOID_9207)
foramen magnum meningioma: RICTOR, GNA11, NF2
idiopathic cd4-positive t-lymphocytopenia: BCL6
  A lymphopenia that is caused by a reduction of CD4+ T lymphocytes. (Human Disease Ontology, DOID_3109)
methylmalonic aciduria and homocystinuria type cblc: MMACHC, CBL, FABP3, CD46, MMD, ADAMTS13
  A methylmalonic acidemia that has_material_basis_in deficiency in synthesis of both AdoCbl and MeCbl (cblC) and is characterized by decreased levels of the coenzymes adenosylcobalamin (AdoCbl) and methylcobalamin (MeCbl), which results in decreased activity of the respective enzymes methylmalonyl-CoA mutase. (Human Disease Ontology, DOID_0050715)

Collection: DISEASES Text-mining Gene-Disease Association Evidence Scores
